# actin filament branching (GO:0090135)

Organism: Mus musculus
Source: miEAA, GO Annotations indirect mature

microRNAs (6):
mmu-miR-133a-3p, mmu-miR-340-5p, mmu-miR-1a-3p, mmu-miR-330-5p, mmu-miR-124-3p, mmu-miR-301b-3p
